Organism: Rattus norvegicus
Source: Gene Ontology annotations
Aspect: biological process
Evidence codes: ISO sequence orthology

Genes annotated directly (1):
- Zpr1 (ZPR1 zinc finger): involved in, ISO

GO term: pre-mRNA catabolic process
The chemical reactions and pathways resulting in the breakdown of the unspliced pre-mRNA (pre-messenger RNA).
Identifier: GO:1990261
Synonyms: pre-mRNA decay; unspliced RNA decay
Parent terms: is a RNA catabolic process
